regulation of signal transduction by p53 class mediator
Sus scrofa, Gene Ontology annotations

Any process that modulates the frequency, rate or extent of signal transduction by p53 class mediator.

Identifier: GO:1901796
Parent terms: is a regulation of intracellular signal transduction
Regulates: regulates signal transduction by p53 class mediator
Child terms with annotated genes: regulation of DNA damage response, signal transduction by p53 class mediator (23); negative regulation of signal transduction by p53 class mediator (21); positive regulation of signal transduction by p53 class mediator (23); regulation of intrinsic apoptotic signaling pathway by p53 class mediator (12)
Aspect: biological process
Evidence codes: IEA electronic annotation

Genes annotated directly: involved in, IEA (6):
BOP1, NOP2, NOP53, PAK1IP1, RPF2, RRS1

Further genes annotated to more specific terms (46):
- SMYD2 (SET and MYND domain containing 2)
- ATR (ATR serine/threonine kinase)
- ZNHIT1 (zinc finger HIT-type containing 1)
- SNAI2 (snail family transcriptional repressor 2)
- ACRBP (acrosin binding protein)
- SMARCA4 (SWI/SNF related, matrix associated, actin dependent regulator of chromatin, subfamily a, member 4)
- MARCHF7 (membrane associated ring-CH-type finger 7)
- DYRK3 (dual specificity tyrosine phosphorylation regulated kinase 3)
- HAPSTR1 (HUWE1 associated protein modifying stress responses)
- RPL37 (ribosomal protein L37)
- DVL2 (dishevelled segment polarity protein 2)
- RPL11 (ribosomal protein L11)
- CD74 (CD74 molecule)
- TWIST1 (twist family bHLH transcription factor 1)
- CHD5 (chromodomain helicase DNA binding protein 5)
- BCL2L12 (BCL2 like 12)
- RPS20 (ribosomal protein S20)
- SPRED2 (sprouty related EVH1 domain containing 2)
- SPRED1 (sprouty related EVH1 domain containing 1)
- MDM2 (MDM2 proto-oncogene)
- MIF (macrophage migration inhibitory factor)
- MYC (MYC proto-oncogene, bHLH transcription factor)
- CD44 (CD44 molecule)
- EEF1E1 (eukaryotic translation elongation factor 1 epsilon 1)
- PLA2R1 (phospholipase A2 receptor 1)
- MSX1 (msh homeobox 1)
- TAF3 (TATA-box binding protein associated factor 3)
- RAD54B (RAD54 homolog B)
- KDM1A (lysine demethylase 1A)
- AARS1 (alanyl-tRNA synthetase 1)
- TP53BP1 (tumor protein p53 binding protein 1)
- RPL23 (ribosomal protein L23)
- SOX4 (SRY-box transcription factor 4)
- MLXIPL (MLX interacting protein like)
- PDCD5 (programmed cell death 5)
- ATAD5 (ATPase family AAA domain containing 5)
- PML (PML nuclear body scaffold)
- HEXIM1 (HEXIM P-TEFb complex subunit 1)
- SNAI1 (snail family transcriptional repressor 1)
- KAT5 (lysine acetyltransferase 5)
- KMT5A (lysine methyltransferase 5A)
- RNF34 (ring finger protein 34)
- ATM (ATM serine/threonine kinase)
- RPL26 (ribosomal protein L26)
- MORN3 (MORN repeat containing 3)
- PSMD10 (proteasome 26S subunit, non-ATPase 10)
